Organism: Homo sapiens
Source: Harmonizome dataset GO Cellular Component Annotations 2025
Set type: cellular component
Association: gene-cellular component associations from curated gene annotations
Measurement: association by literature curation

Genes (11):
- GRIK3 (glutamate ionotropic receptor kainate type subunit 3)
- LRRK2 (leucine rich repeat kinase 2)
- CDKL5 (cyclin dependent kinase like 5)
- LLGL1 (LLGL scribble cell polarity complex component 1)
- HIP1R (huntingtin interacting protein 1 related)
- ZC3H14 (zinc finger CCCH-type containing 14)
- UHMK1 (U2AF homology motif kinase 1)
- FMR1 (fragile X messenger ribonucleoprotein 1)
- EIF4EBP2 (eukaryotic translation initiation factor 4E binding protein 2)
- METAP2 (methionyl aminopeptidase 2)
- SOD1 (superoxide dismutase 1)

Gene list: neuron projection cytoplasm
Link: http://amigo.geneontology.org/amigo/term/GO:0120111
